# ACOT13

Organism: Homo sapiens
Source: miEAA, miRTarBase mature

microRNAs (8):
hsa-miR-548s, hsa-miR-6732-3p, hsa-miR-3926, hsa-miR-10b-5p, hsa-miR-6849-3p, hsa-miR-10a-5p, hsa-miR-4786-5p, hsa-miR-3190-5p
